congenital disorder of glycosylation It
Drosophila melanogaster, Alliance of Genome Resources disease annotations

A congenital disorder of glycosylation I that is characterized by a wide range of clinical manifestations, most commonly presenting with bifid uvula with or without cleft palate at birth, associated with growth delay, hepatopathy with elevated aminotransferase serum levels, myopathy (including exercise-related fatigue, exercise intolerance, muscle weakness), intermittent hypoglycemia, and dilated cardiomyopathy and/or cardiac arrest, due to decreased phosphoglucomutase 1 enzyme activity and has material basis in homozygous or compound heterozygous mutation in the PGM1 gene on chromosome 1p31.

Identifier: DOID:0080570
Synonyms: CDG1T; CDG It; CDGIt; congenital disorder of glycosylation 1t; congenital disorder of glycosylation type 1T; congenital disorder of glycosylation, type IT
Parent terms: is a congenital disorder of glycosylation type I; is a autosomal recessive disease; is a glycogen storage disease
Evidence codes: IEA electronic annotation

Associated genes (1):
- Pgm1 (Phosphoglucose mutase 1): implicated via orthology, IEA based on PGM1 (Hsa), PGM1 (Sce), PGM2 (Sce)
